Phenotype: mechanosensation variant
Species: Caenorhabditis elegans
Database: WormBase phenotype annotations
Description: Any variation with respect to perception or response to mechanical stimuli compared to control animals.
Identifier: WBPhenotype:0000315
Synonyms: touch response abnormal
Parent terms: is a organism behavior variant; is a organism environmental stimulus response variant
Child terms with annotated genes: touch resistant (70); rubber band (4); mechanoreceptor current variant (4); touch-induced suppression of head movement defective (2); nose touch variant (44); plate tap reflex variant (9); slowing response on food variant (17); sexually dimorphic mechanosensation variant (36)

Genes whose perturbation gives this phenotype (58):
- akt-1 (Serine/threonine-protein kinase akt-1): (allele) WBPaper00046423
- arf-5 (ADP-ribosylation factor): (allele) WBPaper00037771
- atat-2 (Alpha-tubulin N-acetyltransferase 2): (allele) WBPaper00037771
- cab-1 (Protein cab-1): (allele) WBPaper00046308
- cav-1 (Caveolin;Caveolin-1): (allele) WBPaper00046423
- cdk-1 (Cyclin-dependent kinase 1): (allele) WBPaper00046308
- cgt-3 (Ceramide glucosyltransferase 3): (allele) WBPaper00046308
- clu-1 (Clustered mitochondria protein homolog): (allele) WB:WBVar00323184; (allele) WB:WBVar00323185
- cyp-44A1 (putative cytochrome P450 CYP44): (allele) WBPaper00046308
- drp-1 (Dynamin-1-like protein drp-1): (allele) WBPaper00056369
- F38H4.13 (ncRNA): (allele) WBPaper00046308
- F53A3.7 (DNL-type domain-containing protein): (RNAi) WBPaper00044659
- fzy-1 (WD repeat-containing protein fzy-1): (allele) WBPaper00046308
- glp-1 (glp-1/Notch intracellular domain): (allele) WBPaper00038400
- glr-1 (Glutamate receptor 1): (allele) WB:WBVar00088412
- goa-1 (Guanine nucleotide-binding protein G(o) subunit alpha): (allele) WBPaper00046308
- gpa-12 (Guanine nucleotide-binding protein alpha-12 subunit): (RNAi) WBPaper00006266
- hipr-1 (Huntington interacting protein related 1): (RNAi) WBPaper00031088
- jnk-1 (Stress-activated protein kinase jnk-1): (allele) WBPaper00004889
- kin-18 (Serine/threonine-protein kinase SULU): (allele) WBPaper00046308
- lag-2 (Protein lag-2): (allele) WBPaper00038400
- ldb-1 (LIM domain-binding protein 1;LIM interaction domain-containing protein): (RNAi) WBPaper00004360
- let-502 (Rho-associated protein kinase let-502): (allele) WBPaper00046308
- let-92 (Serine/threonine-protein phosphatase 2A catalytic subunit): (allele) WBPaper00046308
- lgc-55 (Ligand-Gated ion Channel): (allele) WBPaper00033406; (allele) WBPaper00048522
- lin-12 (lin-12/Notch intracellular domain): (allele) WBPaper00038400
- mboa-6 (Lysophospholipid acyltransferase 5): (RNAi) WBPaper00044659
- mca-3 (Calcium-transporting ATPase): (allele) WBPaper00046308
- mec-10 (Degenerin mec-10): (allele) WBPaper00049676
- mec-12 (Detyrosinated tubulin alpha-3 chain): (allele) WBPaper00001125
- mec-15 (F-box/WD repeat-containing protein mec-15): (allele) WBPaper00035070
- mec-17 (Alpha-tubulin N-acetyltransferase 1;N-acetyltransferase domain-containing protein): (allele) WBPaper00001125; (allele) WBPaper00037771
- mec-3 (Mechanosensory protein 3): (allele) WBPaper00053740
- mec-4 (Degenerin mec-4): (allele) WBPaper00001125; (allele) WBPaper00053740
- mec-5 (uncharacterized protein): (allele) WBPaper00001125
- mec-6 (Mechanosensory abnormality protein 6): (allele) WBPaper00001125
- mec-7 (Tubulin beta-1 chain): (allele) WBPaper00000550
- mec-8 (RRM domain-containing protein): (allele) WBPaper00000932; (allele) WBPaper00001125
- mog-5 (putative pre-mRNA-splicing factor ATP-dependent RNA helicase mog-5): (allele) WBPaper00046308
- mtd-1 (Protein mtd-1): (RNAi) WBPaper00005559
- osm-11 (Notch ligand osm-11): (allele) WBPaper00038400
- osm-7 (uncharacterized protein): (allele) WBPaper00038400
- rhgf-1 (Guanine nucleotide exchange factor): (RNAi) WBPaper00006266
- sqv-3 (Xylosylprotein 4-beta-galactosyltransferase): (allele) WBPaper00046308
- T13F2.16: (allele) WBPaper00046423
- tdc-1 (Tyrosine decarboxylase): (allele) WBPaper00033406
- tom-1 (Lethal giant larvae homologue 2 domain-containing protein;V-SNARE coiled-coil homology domain-containing protein): (allele) WBPaper00046308
- txdc-9 (Thioredoxin domain-containing protein 9): (allele) WBPaper00046308
- unc-11 (Phosphatidylinositol-binding clathrin assembly protein unc-11): (allele) WBPaper00046308
- unc-42 (Homeobox protein unc-42): (allele) WB:WBVar00143077
- unc-43 (Calcium/calmodulin-dependent protein kinase II association-domain domain-containing protein;Calcium/calmodulin-dependent protein kinase type II): (allele) WBPaper00046308
- unc-86 (Transcription factor unc-86): (allele) WB:WBVar00089808; (allele) WB:WBVar00143991; (allele) WB:WBVar00144058
- vha-5 (V-type proton ATPase 116 kDa subunit a 2): (allele) WBPaper00046308
- vps-16 (Vacuolar protein sorting-associated protein 16 homolog): (allele) WBPaper00046308
- Y67D8C.24: (allele) WBPaper00046308
- Y67D8C.25: (allele) WBPaper00046308
- Y67D8C.26: (allele) WBPaper00046308
- ZK177.14: (allele) WBPaper00046308

Further genes annotated to more specific terms (120):
- eat-3 (Dynamin-like GTPase OPA1, mitochondrial)
- fzo-1 (Transmembrane GTPase fzo-1)
- catp-1 (Cation-transporting P-type ATPase N-terminal domain-containing protein)
- rgs-3 (RGS domain-containing protein;Regulator of G-protein signaling rgs-3)
- kel-3 (BTB domain-containing protein)
- daf-10 (Intraflagellar transport protein 122 homolog)
- tba-9 (Tubulin alpha chain)
- mec-14 (NADP-dependent oxidoreductase domain-containing protein)
- cat-2 (Biopterin-dependent aromatic amino acid hydroxylase family profile domain-containing protein;Tyrosine 3-monooxygenase)
- R08B4.7 (ncRNA)
- stg-2 (STarGazin (mammalian calcium channel) homolog)
- deg-1 (Degenerin deg-1)
- heri-1 (Chromo domain-containing protein)
- cil-5
- F10C2.3 (Sulfatase domain-containing protein)
- hlh-17 (Helix-loop-helix protein 17)
- acc-1 (Acetylcholine-gated chloride channel subunit acc-1;Ligand-gated ion channel 50)
- che-3 (Cytoplasmic dynein 2 heavy chain 1)
- deg-3 (Acetylcholine receptor subunit alpha-type deg-3)
- sup-10 (Putative potassium channel regulatory protein sup-10)
- asg-2 (putative ATP synthase subunit g 2, mitochondrial)
- let-60 (Ras protein let-60)
- osm-9 (Ion transport domain-containing protein)
- ccpp-1 (Cytosolic carboxypeptidase 1)
- ace-2 (Carboxylic ester hydrolase)
- tba-6 (Tubulin alpha chain)
- osm-1 (Intraflagellar transport protein osm-1)
- flp-14 (KHEYLRF-amide 4)
- tax-6 (Serine/threonine-protein phosphatase 2B catalytic subunit)
- polg-1 (DNA-directed DNA polymerase)
- F46A8.5 (Galectin)
- klp-6 (Kinesin-like protein)
- ddo-3 (D-aspartate oxidase 3)
- tpa-1 (Protein kinase C-like 1)
- osm-5 (Intraflagellar transport protein 88 homolog)
- cwp-5 (Coexpressed With Polycystins)
- let-23 (Receptor tyrosine-protein kinase let-23;receptor protein-tyrosine kinase)
- mec-18 (AMP-binding domain-containing protein)
- kin-10 (Casein kinase II subunit beta)
- itr-1 (Inositol 1,4,5-trisphosphate receptor itr-1)
- egli-1 (Transmembrane protein 41 homolog)
- rab-18 (Ras-related protein Rab-18)
- mec-9 (Kunitz/Bovine pancreatic trypsin inhibitor domain protein)
- tbb-4 (Tubulin beta-4 chain)
- mec-2 (Band 7 domain-containing protein;Mechanosensory protein 2)
- lov-1 (Location of vulva defective 1)
- atp-2 (ATP synthase subunit beta, mitochondrial)
- osm-3 (Osmotic avoidance abnormal protein 3)
- C27H5.9 (ncRNA)
- kap-1 (Kinesin-associated protein)
- delm-1 (DEgenerin Linked to Mechanosensation)
- F20C5.11 (uncharacterized protein)
- 21ur-5298 (ncRNA)
- eat-4 (Major facilitator superfamily (MFS) profile domain-containing protein;putative vesicular glutamate transporter eat-4)
- pkc-1 (Protein kinase C;Protein kinase C-like 1B)
- ace-1 (Acetylcholinesterase 1)
- lin-45 (Raf homolog serine/threonine-protein kinase)
- glr-2 (Glutamate receptor 2)
- nmr-1 (LITAF domain-containing protein)
- asb-1 (ATP synthase F(0) complex subunit B1, mitochondrial)
- scc-2 (Nipped-B-like protein scc-2)
- unc-93 (Putative potassium channel regulatory protein unc-93)
- C27H5.10 (ncRNA)
- osm-6 (Intraflagellar transport protein 52 C-terminal domain-containing protein)
- pdf-1 (Pigment dispersing factor homolog pdf-1)
- fax-1 (Nuclear hormone receptor family member fax-1)
- cdk-5 (Cyclin-dependent-like kinase 5)
- tab-1 (Homeobox domain-containing protein)
- mod-1 (Serotonin-gated chloride channel mod-1)
- des-2 (Acetylcholine receptor DES-2-like protein;Acetylcholine receptor subunit alpha-type des-2)
- zip-5 (BZIP domain-containing protein)
- frpr-19 (G-protein coupled receptors family 1 profile domain-containing protein)
- mab-21 (Protein male abnormal 21)
- twk-18 (TWiK family of potassium channels protein 18)
- gab-1 (Gamma-aminobutyric acid receptor subunit beta)
- kin-3 (Casein kinase II subunit alpha)
- nphp-4 (uncharacterized protein)
- mec-1 (BPTI/Kunitz inhibitor domain-containing protein;CRE-MEC-1 protein;Papilin)
- inx-16 (Innexin-16)
- nlg-1 (Carboxylesterase type B domain-containing protein;Neuroligin-1)
- pde-4 (Phosphodiesterase;putative 3',5'-cyclic-AMP phosphodiesterase pde-4)
- rpm-1 (E3 ubiquitin-protein ligase rpm-1)
- lrp-2 (EGF-like domain-containing protein)
- elp-1 (Echinoderm microtubule-associated protein-like elp-1;HELP domain-containing protein)
- klp-11 (Kinesin-like protein)
- shw-3 (BTB domain-containing protein)
- egl-30 (Guanine nucleotide-binding protein subunit alpha)
- pkd-2 (Polycystin-2)
- pha-4 (Defective pharyngeal development protein 4)
- xbx-1 (Cytoplasmic dynein 2 light intermediate chain 1)
- alr-1 (Homeobox ARX homolog alr-1)
- pdfr-1 (Calcitonin receptor-like protein 1)
- dop-3 (Dopamine receptor 3)
- rsbp-1 (Abi_C domain-containing protein)
- klp-15 (Kinesin motor domain-containing protein)
- F10C2.10 (ncRNA)
- R186.13 (ncRNA)
- cil-7 (CILiary localization)
- lin-32 (Protein lin-32)
- kvs-1 (BTB domain-containing protein)
- eat-2 (Neuronal acetylcholine receptor subunit eat-2)
- pdl-1 (Phosphodiesterase delta-like protein)
- cod-3
- glt-6 (Putative sodium-dependent excitatory amino acid transporter glt-6)
- nphp-1 (Nephrocystin-1-like protein)
- daf-19 (RFX-like transcription factor daf-19)
- dig-1 (Mesocentin)
- des-4
- sol-1 (Suppressor of lurcher protein 1)
- dop-1 (Dopamine receptor 1)
- lov-3
- mps-1 (MiRP K channel accessory Subunit)
- eat-6 (Sodium/potassium-transporting ATPase subunit alpha)
- sup-9 (Two pore potassium channel protein sup-9)
- mpk-1 (Mitogen-activated protein kinase mpk-1)
- egl-5 (Homeobox protein egl-5)
- egl-47 (putative G-protein coupled receptor egl-47)
- stam-1 (Signal transducing adapter molecule 1)
- tmc-1 (Transmembrane channel-like protein 1)
- unc-31 (Calcium-dependent secretion activator)
